Disease: reticular dystrophy of the retinal pigment epithelium
Species: Homo sapiens
Database: GenCC gene-disease validity submissions
Identifier: MONDO:0009979

Genes (1):
- RCBTB1 (RCC1 and BTB domain containing protein 1): supportive (autosomal recessive, Orphanet) PMID:27486781
